Neonatal Systemic Lupus Erythematosus
Homo sapiens, Harmonizome dataset DisGeNET Gene-Disease Associations

Link: https://www.disgenet.org/browser/0/1/0/C0409979
Set type: disease
Association: gene-disease associations curated from genetic association studies
Measurement: genetic association by data aggregation from genome-wide association and other genetic association studies

Genes (21):
- SNRNP70 (small nuclear ribonucleoprotein U1 subunit 70)
- CALR (calreticulin)
- IRF5 (interferon regulatory factor 5)
- TRIM21 (tripartite motif containing 21)
- HTR4 (5-hydroxytryptamine receptor 4)
- CD46 (CD46 molecule)
- SSB (small RNA binding exonuclease protection factor La)
- RAB11FIP5 (RAB11 family interacting protein 5)
- PHGDH (phosphoglycerate dehydrogenase)
- CAPG (capping actin protein, gelsolin like)
- ST8SIA2 (ST8 alpha-N-acetyl-neuraminide alpha-2,8-sialyltransferase 2)
- TSBP1 (testis expressed basic protein 1)
- HLA-B (major histocompatibility complex, class I, B)
- HLA-DPB1 (major histocompatibility complex, class II, DP beta 1)
- HLA-DQB1 (major histocompatibility complex, class II, DQ beta 1)
- SPTAN1 (spectrin alpha, non-erythrocytic 1)
- C4A (complement C4A (Chido/Rodgers blood group))
- HLA-DQA1 (major histocompatibility complex, class II, DQ alpha 1)
- RO60 (Ro60, Y RNA binding protein)
- TNF (tumor necrosis factor)
- C4B (complement C4B (Chido/Rodgers blood group))
